PMC9213768-mmc2.xlsx-Up- And Down-regulated genes-Common Down
Homo sapiens, Enrichr library Rummagene signatures

Study: PMC9213768
Set type: gene sets mined from supplementary tables of open-access papers
Resource: https://rummagene.com/

Labelled up (644):
SMTN BCAT1 STK17B BICC1 ZNF704 LPCAT2 KDR UBE2C CORO1C FGG CSMD2 MFAP4 KNL1 LRRC17 PECAM1 ESAM S1PR1 BNC2 ESCO2 LRRC25 CDH5 AKAP12 SIGLEC16 FCGR2B CMKLR2
PLEKHO1 DKK1 CTRC PLS3 ERG OLFML2B KIF20B PRRX1 KLF6 XYLT1 GAS6 S1PR3 CCNB2 FGFRL1 MKI67 CPA2 SLC17A9 C1QA ARHGAP20 NEK2 OLFML3 RUNX1 PLK4 MYOCD CORO1A
SLFN11 REST MT2A MFAP2 SLC2A3 LIMA1 TIMP3 PDGFC COL4A2 TMEM204 EXT1 CALHM5 CCBE1 CLMP SLIT2 DKK3 CDC20 GYPC PNLIPRP1 EFEMP2 ACOT9 POSTN GJC1 TYROBP LGALS1
THY1 ZYX SRPX2 MS4A6E COL4A1 EMILIN1 WNT5A SNAI2 HEPH VGLL3 RACGAP1 CENPM F2R BCL6B F2RL2 SLFN13 REG1A HSPB7 CYTH3 NCAPH COL16A1 HEYL RAD51 GSDME WIPF1
ACKR3 ADAMTS6 MSRB3 SULF1 RFLNB ITGB7 HMMR BUB1 PIMREG MCM10 GJA1 PRR16 KIF4A HK1 ZNF521 CRIM1 ADAMTS10 MT1X SCIMP KIF18A ASPM GNB4 ESPL1 TPM2 LMOD1
REG3G TGFBI ITGA4 NRK VSIG4 RNASE6 TRPV2 TWIST2 JCAD TROAP WTIP CEP128 ORC1 FSCN1 GPR161 RHOJ LIMS2 LHFPL6 ARHGAP11A ELN FGL2 NTM MCM6 SLFN12L VCL
TNFRSF1B COL8A1 ADGRE2 FGD2 CSF1R ERCC6L GP2 AMIGO2 SLC39A5 DDR2 SLC1A5 CKAP2L COL12A1 RAD54L GTSE1 YAP1 TPM4 RUNX3 CENPK LUM PDIA2 TMEM98 MEF2C TPX2 KIRREL1
UBASH3B ADCY7 GINS1 MGP PMP22 MLKL BCL2L12 TOP2A AURKB FN1 SIRPA COL5A2 TBX3 ANTXR2 SYDE1 HOXB5 CEP55 SH3BP4 FHL3 DACT3 CREB3L1 LCP2 ASAP2 HASPIN TRIP13
ECM2 CXCL12 LRRK1 PAMR1 COL4A5 WWTR1 CDCA2 EGFR SIGLEC10 FLNA ADAM33 RFTN1 ITGA5 FERMT2 SGO1 FBXL7 POLQ MYL9 ADAMDEC1 MICAL2 SERPINH1 UACA KCNQ5 MTHFD2 CD101
ENC1 MPEG1 TMEM273 BRIP1 HBEGF C3AR1 CKAP2 EMP1 CDH2 GLI2 CPB1 MAP3K20 PTPRB GPNMB CYBB CLEC11A TMEM47 ITGA9 COL8A2 CENPF CCNB1 CYBRD1 GLIPR1 FLNC JAML
KIAA1755 STAB1 FIBIN RASL12 ZFPM2 CD84 MYBL2 MYOF GPX8 TGFB1I1 NCAPG ABLIM3 KIF18B NCF4 PRELP HAS2 EDNRA CALU HIC1 CD38 BRCA2 ARHGEF2 BCL2 RND3 FCER1G
FANCD2 CD53 CGAS CPAP SLFN12 MEX3A ABI3 CDH11 P4HA3 HLA-DRA HMCN1 RBPJL FPR3 AFAP1 LOX SHCBP1 SNTB1 INHBA DLGAP5 REG1B NES PBK SCUBE3 PIEZO2 KANK4
PCDH18 FRMD6 STIL SLC16A1 DSCC1 OSR1 NPAS1 S100A16 FOXM1 EGF VANGL1 ALPK2 CTPS1 TLR7 CILP COL13A1 LRRC59 TPM1 NCKAP1L CLEC10A CTHRC1 MSN CAV1 FANCA IKZF1
KIF11 ESM1 KNSTRN ANO1 EHD2 COL15A1 SFRP5 FANCI CHSY1 TUBB FILIP1L PHGDH VEGFC ZFHX4 LAYN SH3BGRL3 PTPRC ANXA2P2 P3H2 ITGA2 C6 SPOCD1 OLFML1 DBN1 CCNA2
CD4 IL21R DCBLD2 PRRX2 CENPW ST6GAL2 CDKN3 CD209 CXCR4 CALD1 CDK1 FLI1 RAD51AP1 CD1D GPC4 SLA CENPU SRGN SPC24 CLPS HAND2 FBLN5 RGS10 MAD2L1 FOXF1
SEMA7A CD93 ADAM19 MYLK ADGRL4 KIF20A DEPDC1 SPARC ANGPTL4 NOX4 FKBP10 CD34 ADGRE5 OXTR KISS1 ATP10A UHRF1 SCARA3 EBF1 CDCA8 CENPI CNN1 MRGPRF FCGR2C KIF2C
WWC2 MFAP5 CD248 EVC VWF GGH CDC25A CDCA7 PARPBP BIRC5 PIK3CG KIF4B LPAR1 ADAMTS1 GINS4 SMAGP ALOX5AP TCF19 KIF23 PKMYT1 FGF7 ADGRF5 LBH NEXN ANPEP
PTGS1 CHST3 THBS1 LAMA4 VCAN GIMAP4 PXDC1 ASF1B ITGBL1 GNG11 PIK3R5 ZEB2 RAI14 TBX18 AR LMNB1 FCGR2A THBS2 HS3ST3A1 LAMA2 ARHGDIB SLC38A5 CSF2RA HJURP SMURF2
SMC4 DNMBP FPR2 PTGIR SLC19A1 NLN CAPN6 GBP1 NID1 LATS2 HHIP RSU1 EZH2 IL17RD NR2F1 MYO1F CPA1 CDC6 FGF2 NDC80 PIF1 CRISPLD2 CENPE PEAR1 FZD2
PRICKLE1 FOXD1 PNLIPRP2 ANTXR1 FBLN1 FGD5 CCN1 SH3RF3 PDGFRB PDE1A C1QC ANXA2 CD86 LTBP1 NRXN3 COL5A1 TTK NEIL3 RRM2 DOCK2 PLVAP ARHGAP31 ABCA8 VIM PGM2
ARHGAP23 CNN3 PPP1R14A CDC45 NUF2 PODXL PCOLCE CHSY3 KCTD15 DDIAS STC2 TCF21 ZCCHC24 ATAD2 ARSI SOX11 SLC37A2 KIFC1 CTRB2 CDCA5 ATAD5 KIF7 CLIC4 CLEC14A COL1A1
MN1 HCLS1 NT5E ANKRD1 ENG NID2 AURKA APBA2 UST IQGAP3 TBX2 SIGLEC11 ENAH MGLL CSRP2 TRAM2 CLSPN ITGA11 DOCK5 MS4A6A MMP2 ZWINT KCNK2 PXDN FBLN2
CDCA7L A2M SGO2 MELK BGN FLT1 CEACAM21 RAB34 HMGA2 TMEM200B TK1 RARB ITGB2 F2RL3 NCAPG2 MXRA8 PTX3 SPDL1 CEP170 RBL1 CAVIN1 TEAD2 TICRR COL1A2 DIAPH3
RASA3 GBP3 CDH13 COL6A3 PTPN14 SEMA3C DTL CHST15 TCF7L1 FBN1 GBP2 DCLK1 SLC2A14 PLK1 ASPN FOXL1 PTGIS LOXL3 CCNJL FOXF2 KIF15 E2F1 NPR3 AFAP1L1 COPZ2
MCM2 AHNAK TEK OLFML2A NPTX1 ADAM12 HEG1 SERPINE1 DAAM2 CNN2 EDN1 PDCD1LG2 CCN2 CTRB1 FMNL3 VSTM4 CCND1 HOXB7 ERP27 LTBP2 GDF6 EPHA3 INSYN2B PPP1R18 EMP3
EXO1 LDHA PDLIM7 KIF14 PDK1 ORC6 SACK1D PRKG1 ANLN DLC1 CMKLR1 PDLIM3 PNLIP ZNF469 GATM ADAMTS12 SACS AK5 CKS2
